Sicca Syndrome
Homo sapiens, Harmonizome dataset DisGeNET Gene-Disease Associations

Link: https://www.disgenet.org/browser/0/1/0/C0086981
Set type: disease
Association: gene-disease associations curated from genetic association studies
Measurement: genetic association by data aggregation from genome-wide association and other genetic association studies

Genes (124):
- TFPI (tissue factor pathway inhibitor)
- TNF (tumor necrosis factor)
- HMOX1 (heme oxygenase 1)
- IL2 (interleukin 2)
- IFNG (interferon gamma)
- HPSE (heparanase)
- PTN (pleiotrophin)
- SELE (selectin E)
- STAT4 (signal transducer and activator of transcription 4)
- FCGR2A (Fc gamma receptor IIa)
- MMP3 (matrix metallopeptidase 3)
- MMP2 (matrix metallopeptidase 2)
- E2F1 (E2F transcription factor 1)
- CXCL8 (C-X-C motif chemokine ligand 8)
- IL17A (interleukin 17A)
- ERVW-1 (endogenous retrovirus group W member 1, envelope)
- CCR9 (C-C motif chemokine receptor 9)
- ITSN2 (intersectin 2)
- CXCL12 (C-X-C motif chemokine ligand 12)
- FURIN (furin, paired basic amino acid cleaving enzyme)
- IL21R (interleukin 21 receptor)
- HBG2 (hemoglobin subunit gamma 2)
- IL21 (interleukin 21)
- TGFB1 (transforming growth factor beta 1)
- CXCL13 (C-X-C motif chemokine ligand 13)
- ID3 (inhibitor of DNA binding 3)
- ERG (ETS transcription factor ERG)
- CASR (calcium sensing receptor)
- ALB (albumin)
- CCR7 (C-C motif chemokine receptor 7)
- FLVCR1 (FLVCR choline and heme transporter 1)
- PLS3 (plastin 3)
- HBA1 (hemoglobin subunit alpha 1)
- AQP5 (aquaporin 5)
- TSPYL2 (TSPY like 2)
- IL4 (interleukin 4)
- ARR3 (arrestin 3)
- BCL2 (BCL2 apoptosis regulator)
- TNFSF13B (TNF superfamily member 13b)
- RORC (RAR related orphan receptor C)
- PRKAR1A (protein kinase cAMP-dependent type I regulatory subunit alpha)
- TNIP1 (TNFAIP3 interacting protein 1)
- THBD (thrombomodulin)
- DGKQ (diacylglycerol kinase theta)
- HBG1 (hemoglobin subunit gamma 1)
- F5 (coagulation factor V)
- IL12A (interleukin 12A)
- IL10 (interleukin 10)
- GLO1 (glyoxalase I)
- ACR (acrosin)
- VCAM1 (vascular cell adhesion molecule 1)
- CTLA4 (cytotoxic T-lymphocyte associated protein 4)
- ITGB2 (integrin subunit beta 2)
- TRIM13 (tripartite motif containing 13)
- AIRE (autoimmune regulator)
- NCF1 (neutrophil cytosolic factor 1)
- MIF (macrophage migration inhibitory factor)
- STAT3 (signal transducer and activator of transcription 3)
- LYZ (lysozyme)
- IL2RA (interleukin 2 receptor subunit alpha)
- MAP3K14 (mitogen-activated protein kinase kinase kinase 14)
- LBR (lamin B receptor)
- PHIP (PHIP subunit of CUL4-Ring ligase complex)
- ADIPOQ (adiponectin, C1Q and collagen domain containing)
- TACR1 (tachykinin receptor 1)
- VTCN1 (V-set domain containing T cell activation inhibitor 1)
- PC (pyruvate carboxylase)
- PTTG1 (PTTG1 regulator of sister chromatid separation, securin)
- FAM167A (family with sequence similarity 167 member A)
- TNFAIP3 (TNF alpha induced protein 3)
- SPG7 (SPG7 matrix AAA peptidase subunit, paraplegin)
- IDO1 (indoleamine 2,3-dioxygenase 1)
- FAS (Fas cell surface death receptor)
- GDF6 (growth differentiation factor 6)
- MTHFR (methylenetetrahydrofolate reductase)
- CXADR (CXADR cell adhesion molecule)
- IRAK1BP1 (interleukin 1 receptor associated kinase 1 binding protein 1)
- IL12RB1 (interleukin 12 receptor subunit beta 1)
- TNFSF13 (TNF superfamily member 13)
- THBS1 (thrombospondin 1)
- AQP8 (aquaporin 8)
- ACE (angiotensin I converting enzyme)
- CXCL9 (C-X-C motif chemokine ligand 9)
- BLK (BLK proto-oncogene, Src family tyrosine kinase)
- RAD23B (RAD23 nucleotide excision repair protein B)
- FASLG (Fas ligand)
- TP53 (tumor protein p53)
- F2RL1 (F2R like trypsin receptor 1)
- BMP6 (bone morphogenetic protein 6)
- PMCH (pro-melanin concentrating hormone)
- F2 (coagulation factor II, thrombin)
- TRAF3IP2 (TRAF3 interacting protein 2)
- HBA2 (hemoglobin subunit alpha 2)
- ST14 (ST14 transmembrane serine protease matriptase)
- BCR (BCR activator of RhoGEF and GTPase)
- IL1B (interleukin 1 beta)
- CYP19A1 (cytochrome P450 family 19 subfamily A member 1)
- ATF7IP (activating transcription factor 7 interacting protein)
- NR1I3 (nuclear receptor subfamily 1 group I member 3)
- HBB (hemoglobin subunit beta)
- GTF2I (general transcription factor IIi)
- FCRL4 (Fc receptor like 4)
- RBP4 (retinol binding protein 4)
- CX3CL1 (C-X3-C motif chemokine ligand 1)
- DECR1 (2,4-dienoyl-CoA reductase 1)
- DYM (dymeclin)
- IL5 (interleukin 5)
- CCL25 (C-C motif chemokine ligand 25)
- B2M (beta-2-microglobulin)
- ICAM1 (intercellular adhesion molecule 1)
- MDK (midkine)
- NFKBIA (NFKB inhibitor alpha)
- PRDM1 (PR/SET domain 1)
- SLC6A4 (solute carrier family 6 member 4)
- CFB (complement factor B)
- MUC1 (mucin 1, cell surface associated)
- CTSS (cathepsin S)
- IL7 (interleukin 7)
- MMP9 (matrix metallopeptidase 9)
- TLR3 (toll like receptor 3)
- AQP9 (aquaporin 9)
- PUF60 (poly(U) binding splicing factor 60)
- IL22 (interleukin 22)
- ESR1 (estrogen receptor 1)
